COPII-coated ER to Golgi transport vesicle (GO:0030134)
Drosophila melanogaster, FlyEnrichr library GO Cellular Component 2018

Set type: genes annotated to a Gene Ontology cellular component

Genes (24):
CG32069, p24-2, bai, loj, ergic53, opm, CHOp24, Sec31, eca, Sec23, Vti1b, CG4293, CG9308, CG7011, CG5510, Membrin, Yif1, PAPLA1, Sec16, Vti1a, p24-1, Sec22, p115, CG31787
